GO term: zinc export across plasma membrane
Species: Canis lupus familiaris
Database: Gene Ontology annotations
Description: The directed movement of zinc ions from a cell, into the extracellular region.
Identifier: GO:0140882
Synonyms: zinc ion export from cell
Parent terms: is a zinc ion transmembrane transport; is a export across plasma membrane
Aspect: biological process
Evidence codes: IEA electronic annotation

Genes annotated directly (1):
- TMEM163 (transmembrane protein 163): involved in, IEA
